positive regulation of Golgi to plasma membrane protein transport
Canis lupus familiaris, Gene Ontology annotations

Any process that activates or increases the frequency, rate or extent of the transport of proteins from the Golgi to the plasma membrane.

Identifier: GO:0042998
Synonyms: up regulation of Golgi to plasma membrane protein transport; up-regulation of Golgi to plasma membrane protein transport; upregulation of Golgi to plasma membrane protein transport
Parent terms: is a regulation of Golgi to plasma membrane protein transport; is a positive regulation of protein transport; is a positive regulation of protein localization to plasma membrane
Regulates: positively regulates Golgi to plasma membrane protein transport
Aspect: biological process
Evidence codes: IBA biological aspect of ancestor; IDA direct assay; IEA electronic annotation; ISS sequence or structural similarity

Genes annotated directly (3):
- ANXA13 (annexin A13): involved in, IDA PMID:10862718; IDA PMID:9744874
- CLN3 (CLN3 lysosomal/endosomal transmembrane protein, battenin): involved in, IEA; ISS
- CNST (consortin, connexin sorting protein): involved in, IEA; IBA
